Transcription factor: TBPL1 (TATA-box binding protein like 1)
Species: Homo sapiens
Database: ChEA3 tissue library, all tissues
Content: genes co-expressed with the factor in samples of this tissue

Co-expressed genes (300):
POLR1F RP3-370M22.8 SRP9 MT1XP1 SUMO2 DPPA3 RP3-454G6.2 AC108039.3 CDK7 MAD2L1 SHOC2 SUMO1 DPPA3P2 HPF1 OOSP2 EBLN1 OOEP RPL15P18 OOSP1 PTTG1 SPDYC OTX2 SSB IER3IP1 ZNF215
SRP14 BTG4 EIF4E BCL2L10 PIGW OSTC GET1 CEP85L PSMA2 BEX3 PDCL3 ARMC2 TOMM5 FKBP3 DPPA5 HSF2BP CFAP58 RPL23AP19 SKP1 RBX1 PTBP2 HNRNPA3P5 RP1-253B10.1 PAIP1 H2AZ1
GSDMD ING3 COPS8 WEE2 GTF2A1L RP5-882O7.1 SNRPE BEND2 RPS2P55 DLGAP5 DPY30 TMEM60 ASF1A STMP1 UNK PAIP2 PDCD10 MORF4L1 EEF1E1 UBE2V2 RRP15 SOHLH2 ACTL8 BRIX1 FAM220A
REC114 CENPK ZNF22 COPS4 VRK1 LYPLAL1 MOB4 POMP ITGB3BP AC226119.4 RP11-529H20.3 NT5C3A ACCSL TRIM77 GDF9 CKS1B DGUOK H1-1 GTF2A2 EXOSC8 ZCCHC17 HAUS1 CHEK1 NAA11 BET1
RTRAF PARPBP KPNA7 ESCO2 RNF34 TUBB8P7 TCEAL8 HAT1 MIS18A FIGLA UCMA OR8G5 BARD1 HMGB1 CMC2 CNBD1 MRPL42 STON2 CFAP96 SSBP1 RAN SVIP RAMP1 KNSTRN LSM5
RAMAC VDAC3 IQUB CALM2 UNC13C C11orf58 DGKK SGO1 TECTA ATP6V1G1 STMN1 CNMD GABARAPL2 POLR3G DPH3 THYN1 MAGOHB ZNF560 SCGB1C2 PSMC6 PSMA3 VTA1 GMNN CISD2 PSMD14
RCHY1 MRPL50 TMEM14B BCCIP GTF3C6 ABHD17AP3 SLC6A5 EIF1B PSMA4 NDUFB3 HYLS1 DNAJA1 BPGM NLRP9 EZHIP NOP10 SNRPG CABP5 CXADR ZNF840P YPEL5 ARG2 HMGN3 SRSF3 PRPF40A
DCAF13 NAE1 MRPS18C SNRPB2 PIP4P2 MAP3K7CL TAF9 PSMB2 RP11-1180F24.1 UBE2D3 NDUFB6 PAK1IP1 CCNB1 TXNDC17 HDAC2 TMEM167A PRDX3 PPBPP2 SDHAF3 UBE2N TREML1 C5orf34 PCMT1 COXFA4 NLRP11
TUBB8P4 RPL23AP7 OST4 CENPE RIOK2 SNRPN DCLRE1A SCGB1C1 PCNP BOD1 LSM3 PCYT1B TAF1A CRIPTO3 CCNG1 RIIAD1 THUMPD1 PPBP UBE2L3 NANOS1 GSTA6P ENY2 CLK3P2 SPDL1 CUL5
TERF1 SGO2 PSMB6 C11orf40 CIAO2A RHOXF2 TATDN1 RBM46 NR6A1 H3-3A NLRP4 CENPU PIGF E2F6P4 ENAH CIART NDUFA6 DDX11L9 GLMN METTL5 TXNL1 POLB COX7A2L RO60 MRPL39
EXOSC3 C17orf75 RBBP4 GTSF1 CDC123 BTF3L4 TMSB15A FHIT USP44 HMGB3 UBE2T ZFAND6 RAB11A THOC2 GP6 AC006011.4 BEX4 HSP90B2P ZNF714 UTP11 TRAPPC2 TMEM258 PPIL3 MTF2 TLK1
PSMB5 DEPDC7 RP11-578F21.9 FUNDC1 VBP1 MND1 SKA2 BRK1 DCP2 ZNF286A RBPMS2 MPIG6B RAD51AP1 CACYBP LDHB HIKESHI GINS2 SLA2 HENMT1 LSM12 CTC-487M23.8 CAMTA1 OIP5 AQP10 SASS6
